Organism: Rattus norvegicus (genes given as human orthologs)
Source: Harmonizome dataset MoTrPAC Rat Endurance Exercise Training
Set type: tissue sample
Association: gene-tissue sample association by differential expression of gene across tissue samples
Measurement: gene expression by RNA-seq

High expression (43):
GUCY2GP, ACTN3, TNNC2, MYH1, MYL11, RYR1, TNNI2, AQP4, MYBPC1, SFTPA1, ZBTB33, SMTNL1, MYLK2, MB, TNNT3, MYOZ1, SCN4A, CACNA1S, MYL1, LBX1, MYH3, AMPD1, TBX15, MYF6, MYBPC2,
NEB, BARX2, CACNG1, POPDC3, SLC5A1, MYLK4, KCNQ5, PADI2, CASQ1, ITGB6, RABEP2, AGBL1, ACTA1, TMOD4, TNNT1, CAPN3, KCNC4, VGLL2

Low expression (6):
- GAS2L2 (growth arrest specific 2 like 2)
- CACNA2D4 (calcium voltage-gated channel auxiliary subunit alpha2delta 4)
- VGF (VGF nerve growth factor inducible)
- SPAG4 (sperm associated antigen 4)
- IGSF5 (immunoglobulin superfamily member 5)
- RPS4Y2 (ribosomal protein S4 Y-linked 2)

Set: t99-vena-cava_male_1w
rat tissue sample identified by [tissue]_[sex]_[age in weeks] (Molecular Transducers of Physical Activity Consortium)
